Gene set: PMC4904359-12915 2016 267 MOESM12 ESM.xlsx-ARGFX DOWN-All Significantly Up Regulated Genes Determined By DESeq2 Fold Change Greater Than 1 25 Going Down From An FPKM Of At Least 2
Species: Homo sapiens
Database: Enrichr library Rummagene signatures
Study: PMC4904359
Set type: gene sets mined from supplementary tables of open-access papers
Resource: https://rummagene.com/

Labelled up (406):
POC1A, RAD54B, DHFR, CCDC34, MELK, RRM1, DYNC2H1, MCM6, BDH1, ETAA1, GGH, TACC3, CDK15, FIGNL1, AURKA, FOXM1, HEG1, STXBP6, SPC24, GAS2L3, PPP2R3A, MSI2, IL17RD, PHF6, CASP6,
PECR, CRYZ, KIF18A, PIMREG, MRPL42, ETFRF1, SLC16A7, PRIM2, RECK, BIRC5, GPSM2, KIF4A, CENPI, L2HGDH, FLRT3, CEP192, CDCA3, MINDY2, TNFRSF19, GCNT1, CSE1L, SMC4, PRR11, HMGB1, LNPK,
ORC1, NUSAP1, RGS4, TTLL11, TMEM106B, RALGPS2, EIF1AX, LMNB1, LYRM7, TMEM35A, SASS6, RACGAP1, CKAP2, STARD4, TBC1D8, APOBEC3F, ANGEL2, DIS3L, DSCC1, GLUL, KIF20A, PRKD1, KIF11, CDC7, CCDC14,
MKI67, CEACAM1, SMC2, ACYP1, RIDA, SAPCD2, CEP97, DEPDC1B, EIF1AY, MAST4, IQGAP3, PHKA1, CENPW, KPNA2, NCAPG, CDC25C, MTMR4, MZT1, SKA1, UBE2T, ZWINT, RBMX, ARHGAP11A, NCAPH, DDIAS,
LACTB2, CMKLR2, CEACAM6, CDCA8, MRE11, IL11RA, CCNA2, PRC1, CKAP2L, KCTD12, TRDMT1, PRIM1, NFIA, LIN9, OIP5, LPIN1, WDR7, ITGA4, CDCA7L, CPNE3, BUB1, CCNB2, TMEM47, LOXL4, CDC20,
ZWILCH, ALG6, ERCC6L, CDCA2, BLM, LMO7, SDHAF4, SPEG, GNPDA2, HS2ST1, SPAST, CCNE2, TIPE3, APOBEC3D, CHML, TOP2A, SHMT1, SGCD, SGO1, RCAN2, ATG4C, ANO3, TSLIG3B, RNF157, PTGR3,
TMEM267, APOBEC3H, ESCO2, RMI1, BAG2, DPYSL3, SPAG5, SLIT2, CHRNA5, CENPF, HJURP, ITGB3BP, SCN8A, GINS4, PCLAF, CHAF1B, YEATS4, CKS1B, CEACAM7, APOBEC3G, AQP9, LYPLA1, CFAP97, TMEM171, CDC6,
HLTF, HAUS6, SERPINB7, KIFC1, CHTF18, NDC1, GLRB, MAD2L1, CENPE, YTHDC2, MIOS, SNTB2, KIF14, PMS1, COQ3, RDH5, NREP, LGR4, ASF1B, TMPO, RNASEH2B, MBLAC2, SLC8A1, NEIL3, IRAK4,
CENPH, POLA1, DAAM2, RAD51AP1, TROAP, TRHDE, PSG6, ADAM33, KIF23, HERC3, MAPKAPK3, CNKSR3, GCFC2, MYBL1, EPGN, PM20D2, CEP55, ZMYM1, SMIM10L1, MIS18A, DTYMK, POLQ, PTPN4, FOXN2, FANCI,
SSTR1, BUB1B, OLFML2B, PLK4, CEACAM5, ECT2, CIP2A, C2CD5, KIF18B, FBXO5, LRCH2, POLR3G, OSGEPL1, METAP1D, INCENP, MRPL30, SULT1B1, WDHD1, UBR7, DUT, ARPIN, HACD4, PSG9, MOXD1, LANCL1,
PSG8, NEGR1, NSD2, H2AZ2, ASPM, NCAPD3, KIF4B, DOCK4, AHNAK2, KIF22, TMEM97, GINS1, TXNDC9, NOVA1, HYLS1, PUS7L, ARHGAP6, LIN7A, SGO2, GINS2, TTK, MCM4, ANLN, CLDN11, UBE2C,
FANCD2, WDR62, PARPBP, HMMR, TUBGCP5, CENPA, PSG1, APOBEC3B, IGF2BP3, TWF1, LBR, USP53, PRICKLE1, TMEM168, SKP2, NDUFA5, TSEN15, SKA3, MRGPRF, PARP1, NXPE3, LIX1L, CENPK, PLCXD3, COLEC12,
RFC3, MAP9, PSG4, SEC16B, KIF15, CENPU, STYX, CALCRL, SACK1D, BORA, WIF1, POLE2, VEPH1, GASK1B, ADAMTSL1, OXCT1, CHAF1A, KIF20B, G2E3, DPY19L3, PBK, TAF9B, RBL1, PSG7, MRPL19,
MCM8, PDE7B, MMS22L, CDK1, SSX2IP, GEN1, TEDC2, CARNMT1, CCDC18, ZHX3, CDKN3, DLGAP5, COX11, PRSS12, BCAT1, KCNK2, TPX2, NCAPG2, BTF3L4, LRRC58, DYNLT5, RPS6KA2, SHCBP1, ALDH7A1, NUF2,
CCNB1, ATAD2, DBF4, EHHADH, KNL1, PSIP1, BRCA1, OSR1, VAMP4, CENPM, MIS18BP1, CPA4, DHTKD1, TRIP13, UHRF1, STMN1, RPL39L, CDCA5, FGF1, VRK1, IFT172, DEPDC1, GSTCD, ABCE1, GTSE1,
MSH2, APCDD1, DTL, IFT80, ANP32E, ZNF185, ATP8B1, KNTC1, PLK1, TRIM59, NLRP10, CLSPN, LCORL, NUDT12, PSG3, MANEA, ZBED5, AURKB, CIT, CDCA7, SPC25, SH2D5, DIAPH3, KIF2C, NEK2,
SDC1, CAVIN2, ROR1, PIP4P2, TBX18, DHFR2
